NCI-H2135
Homo sapiens, Harmonizome dataset Klijn et al., Nat. Biotechnol., 2015 Cell Line Gene Mutation Profiles

disease: non-small cell lung cancer (Cell Line Ontology, CLO_0008057)

Set type: cell line
Association: gene-cell line associations by mutation of gene in cell line
Measurement: single nucleotide polymorphism by microarray

Genes (216):
USP45, CLASRP, KCNC4, RRP12, MGA, QRICH2, DZIP3, BOD1L1, CPSF3, DAB2IP, IFT122, MAOA, DYNLT4, LARS2, PLEKHG3, C1orf35, CHML, RNF20, MSH3, DNAH14, MATCAP1, STK33, SDCCAG8, PHKG1, GNPTG,
KIF17, PBXIP1, SPTBN2, RFC4, UBQLN2, ABCA7, ZNF714, DYNC1H1, YY2, GGT6, TEP1, SMAD4, FARP2, PRDM13, CNTRL, ZNF280A, VPS36, RFNG, PEX10, LHX6, PLEKHG5, FZD5, MCM6, TES, CR1L,
URB1, HID1, LETM1, PLXND1, GPATCH8, ZNF609, XK, HACL1, CHTF18, SLC12A8, RFC3, TLCD2, SNUPN, SLFN11, FAXC, UGGT1, NR6A1, PGS1, OSTM1, FAH, CARD6, RBM48, SLC38A10, HELB, DUSP2,
ZNF106, TRAPPC6A, RELN, AGL, TDRD7, TRIM56, TBC1D17, TTC28, SEC61A2, KCNH8, MTR, FUT8, MB21D2, ARHGEF12, OSBPL11, CRIP2, TTLL5, UTP20, EPN1, LCOR, TXNDC11, KAT6A, FLNC, CEP290, LRP1,
TNXB, CBX2, SETDB2, WRNIP1, LAMB3, DNAH6, FBXO30, CPNE8, TEAD1, SUPT7L, ALDH16A1, CUL5, NBEAL2, NLE1, GPR107, U2AF2, SUMF2, OGFOD3, BTAF1, EPN3, PDE2A, AURKC, ZNF57, BBS9, DCAF6,
UTP6, MYLK, ADAMTSL5, STARD10, PPAN-P2RY11, PIEZO1, MAP4, HOXA11, PCDHB10, HOXA1, IRS2, MACROD1, ZNF639, UACA, SYNM, KIAA1586, FAM221A, ZFR, PCDHAC2, PAFAH1B3, NRDC, ZNF784, AP4B1, CCDC117, BRWD3,
METTL4, RAD54L2, ZNF419, BCAM, TP53, COG1, TASOR, UBR3, SF3B1, FAM193B, PLD1, ICE2, USP24, CLMP, P2RY11, ZBTB41, C5orf24, CENPB, P2RX2, VPS37C, HACD2, BIVM-ERCC5, PLA2R1, NAGLU, DCTN2,
PARP8, FANCI, CRAMP1, GCSAM, C8orf58, N4BP3, TTC21B, HLCS, NCOA1, THPO, ZNF292, ALDH1B1, ICE1, IKBKG, SETD2, SERINC1, ZFHX3, DISP1, NRAS, KIN, PLA2G4B, SCAF11, FAM161A, CGN, NCDN,
JMJD7-PLA2G4B, LAMA3, USF3, DLG1, ZEB1, FGD6, ELMOD1, CCNB2, DCAF5, PPM1D, TNRC18, ERCC5, CCZ1B, DENND1B, MCCC2, TTC39B
